# Spondyloepimetaphyseal Dysplasia, Shohat Type

Organism: Homo sapiens
Source: Rat Genome Database disease ontology annotations
Evidence codes: IAGP association of genotype and phenotype

Genes annotated directly (1):
- DDRGK1 (DDRGK domain containing 1): IAGP from ClinVar; IAGP from OMIM; IAGP from ClinVar PMID:25741868; 1 more

Identifier: DOID:9006563
Synonyms: DDRGK1-RELATED CONDITION; SEMDSH; SEMD, Shohat Type
Parent terms: is a spondyloepimetaphyseal dysplasia
